Gene set: Metabolism of folate and pterines
Species: Homo sapiens
Database: Harmonizome dataset Reactome Pathways 2014
Link: http://www.reactome.org/PathwayBrowser/#/R-HSA-196757
Set type: pathway

Genes (9):
DHFR, DHFR2, FPGS, MTHFD1, MTHFR, SHMT1, SLC19A1, SLC25A32, SLC46A1
